Organism: Rattus norvegicus
Source: Reactome, Enrichment Map gene sets
Note: members projected from human orthologs

Genes (9):
Cyp1a2, Cyp2c66, Cyp2d4, Cyp2e1, Cyp3a18, Cyp3a2, Cyp3a23-3a1, Cyp3a62, Cyp3a9

Pathway: Biosynthesis of maresin-like SPMs
Identifier: R-RNO-9027307.1
